Organism: Homo sapiens
Source: TFLink, small- and large-scale evidence

Targets (801):
AAAS, AAMP, AARS2, ABCA3, ABCF2, ABHD16A, ACADVL, ACOT8, ACSM2A, ADCY3, ADGRE2, ADRM1, AFG1L, AIFM2, AIMP1, AK4, AKAP12, AKR1A1, ALDH1A3, ALDH1L2, ALDH7A1, ALDOC, ALKBH1, ANGEL1, ANGPT2,
ANKLE2, ANKRD44, ANXA11, AP1G2, AP3D1, APBB3, APC, APLP1, APLP2, APOBEC3B, APOE, ARFRP1, ARHGAP33, ARHGAP4, ARID1A, ARID1B, ARID5B, ARIH1, ARMH1, ARPC1B, ARRDC3, ASCC2, ASH1L, ATG5, ATN1,
ATP10D, ATP6V0B, ATP6V1G1, ATXN2, BAHCC1, BARHL2, BEX1, BLTP2, BMPR1B, BORCS8, BPNT1, BRD2, BRF2, BRWD3, C12orf60, C19orf12, C2CD3, C2orf72, C4orf46, CA14, CACNA2D4, CALM1, CALM2, CALM3, CAPG,
CAPN1, CAPN10, CASTOR1, CASTOR3P, CBLL1, CBLN3, CCDC106, CCDC112, CCDC124, CCDC134, CCDC138, CCDC39, CCDC57, CCDC62, CCND3, CCNO, CCPG1, CDC42EP1, CDC42EP3, CDC50A, CDCA2, CDCA7L, CDH22, CDK12, CDK19,
CDK4, CDKL3, CDKN2A, CDKN2C, CENPS, CENPS-CORT, CEP120, CEP126, CEP170, CEP290, CFL1, CGGBP1, CGN, CHCHD10, CHD5, CHD7, CHD8, CHRM3, CISD1, CLCN3, CLIC1, CLPP, CLSPN, CNNM2, CNNM3,
CNNM4, CNOT4, CNTD1, COASY, COLGALT1, COMMD3, COPG2, COX14, CPSF1, CPSF4, CREB5, CREM, CRIP3, CROT, CRTAP, CSK, CSNK1E, CTDSPL2, CTNND1, CTPS1, CXXC1, CXXC5, CYB5D1, CYP4V2, CYRIB,
DAND5, DCAKD, DCP1A, DDX11, DDX39B, DDX56, DELE1, DENND1A, DEPP1, DESI2, DIPK1A, DLG2, DLG4, DMAP1, DNAH6, DNAI3, DNAI4, DNASE2, DOCK5, DOHH, DR1, DRC10, DRG2, DST, DTNA,
DTX3, DUSP7, DYRK4, DYTN, DZANK1, ECH1, ECSIT, EFCAB11, EGLN2, EIF2D, EIF3K, EIF4A3, ELF3, ELP3, EMC3, EML2, EMP2, ENDOG, ENTREP3, EPN1, EPOR, EPRS1, EPS15, ERAP1, ERCC6L2,
ERI3, ERICH1, ERLIN2, ETFDH, EXD2, EXOC3, EXOC8, F12, F2RL1, FAF1, FAM110A, FAM114A2, FAM13B, FAU, FAXDC2, FBXL19, FBXO11, FBXO17, FBXO24, FBXO25, FBXW11, FBXW7, FERMT2, FGG, FHAD1,
FHL2, FNBP1, FOXM1, FOXO4, FOXO6, FSTL5, FZD2, GAD1, GALE, GALK2, GALNT5, GANC, GBA1, GBF1, GCA, GCFC2, GCNT2, GFI1B, GGH, GIPC1, GLB1L, GMNN, GNAS, GOLPH3L, GORASP1,
GPALPP1, GPATCH2, GPI, GPR161, GPR20, GPRC5C, GPX1, GRB2, GRM4, GRN, GSE1, GTF3C2, GXYLT2, H2AC11, H2BC11, H2BC5, H4C1, HAND2, HAP1, HDLBP, HERC4, HHIP, HIGD2A, HINFP, HIRIP3,
HK1, HLA-DMA, HMGCR, HNRNPL, HOMER2, HRAS, HRK, HSD17B4, HSPD1, HSPE1, HSPE1-MOB4, HYAL3, ICMT, IDE, IER5, IFNLR1, IFT20, IFT81, IGFLR1, IGSF21, IL11RA, IL6, ILF2, IMPA2, IMPDH1,
INAVA, IRAK2, IRF2BP2, ISG20, ISYNA1, ITGA11, ITGAL, ITGB3BP, ITPR1, JUN, JUP, KANSL1, KCNJ5-AS1, KCTD9, KDM2B, KHNYN, KIAA1143, KIF20B, KIF3A, KIZ, KLHL21, KLK4, KLRC4, KLRC4-KLRK1, KMT2B,
KMT2C, KMT2E, LARP4, LDHB, LDLR, LHCGR, LIAT1, LIMS1, LIMS2, LLGL2, LOC100505841, LOC102723971, LOX, LPIN3, LRCH4, LRFN1, LSM10, LTBP4, LTO1, LXN, LYPLA1, MAFB, MAFF, MAGED2, MAN2A2,
MAP2K4, MAP2K6, MAP3K10, MAP3K4, MAP4K1, MAPK14, MAST4, MAT2B, MBD6, MBTD1, MDGA1, MDH1, MDN1, MED17, MEF2B, METTL13, METTL27, METTL2A, METTL2B, MFN1, MGAT4B, MGAT5B, MIER1, MIR1915HG, MISP3,
MKNK2, MKRN1, MMADHC, MNMIP1, MPP2, MPV17L2, MRO, MRPL32, MRPL36, MRPL49, MRPL55, MRPS23, MRTFA, MSH5, MTF2, MUS81, MVB12A, MXI1, MYBL1, MYC, MYCBP, MYCL, MYL12A, MYO10, MZT2A,
NAA38, NAA60, NAA80, NBAS, NCBP1, NCKAP5, NCOA2, NCOR2, NDRG2, NDUFA12, NDUFB8, NDUFS5, NDUFS6, NEDD1, NELFE, NELL2, NEUROD2, NFE2L1, NFYC, NGDN, NLRP1, NMB, NMT1, NOL12, NOP16,
NPHS1, NR5A2, NRF1, NT5C1A, NTN3, NUFIP1, NUFIP2, NUS1, OBSL1, OGA, OLFM1, OS9, OXSR1, PACSIN2, PACSIN3, PAFAH1B3, PAIP2, PALLD, PALS1, PAMR1, PAPSS1, PARP8, PARVG, PASK, PBX1,
PCGF2, PCNX1, PCTP, PDCL3, PDE11A, PDE1A, PDE4B, PDE4D, PDE7B, PDXP, PEMT, PERP, PEX13, PEX5, PFDN6, PHACTR3, PHETA1, PHOSPHO1, PIERCE2, PIGL, PIGU, PIM2, PIN4, PIP5KL1, PITPNC1,
PKM, PLCXD1, PLD3, PLEKHA3, PLEKHA7, PLK3, PLS3, PML, PMM1, PNKD, PNKP, PNP, PNRC2, PODXL, POLD4, POLR1B, POLR2G, POLR3F, POM121, POM121C, POP4, PPA2, PPFIA3, PPIA, PPM1B,
PPP1R14B, PPP1R7, PPP1R9A, PPP2R3C, PPP6R2, PRCD, PRKAR1A, PRKCB, PRKRIP1, PRLR, PRORP, PRPSAP1, PRR15, PRRT4, PRSS23, PRUNE2, PSMA2, PSMB3, PSMB5, PSMC1, PSMD13, PSMG1, PTCD1, PTK2B, PTPN1,
PTPN12, PTPRF, PUM1, PUS10, PYGB, RAB11FIP4, RAB34, RAB37, RAB5C, RAC2, RALBP1, RARA, RASGRF1, RBBP5, RBM11, RBMS3, RCAN1, RDM1, RECK, REX1BD, REXO4, RFFL, RFX5, RFXANK, RGS16,
RIMOC1, RIT1, RNF11, RNF113A, RNF167, RNF168, RNF182, RNF4, RNF7, RPA3, RPIA, RPL10, RPL3, RPL37, RPL7L1, RPP25L, RPS25, RSPRY1, RTCB, RTL8C, RTN4, S1PR1, SAMD10, SCN2A, SCN7A,
SCNN1A, SCPEP1, SDHB, SEC11A, SEC22C, SEMA3E, SEMA4A, SEMA6A, SEMA7A, SEPTIN11, SERINC5, SERTAD2, SETD5, SETD6, SF3B1, SGK1, SGSM1, SGSM2, SH2D6, SH3BP5, SH3KBP1, SHB, SHISA8, SIAH2, SIPA1L3,
SIRT3, SKAP2, SKIC2, SLC16A11, SLC16A2, SLC22A5, SLC25A11, SLC35A4, SLC35E2B, SLC35E4, SLC38A4, SLC39A1, SLC46A1, SLC6A6, SLIRP, SMAD7, SMTN, SNAP23, SNX19, SNX21, SNX27, SON, SORBS3, SOS2, SP4,
SPACA5, SPACA6, SPAG4, SPATA17, SPATS2L, SPEF2, SPG11, SPIN2B, SPRTN, SPTB, SQSTM1, SREK1IP1, SRSF10, ST6GALNAC6, STAT3, STKLD1, STMP1, STN1, STOML1, STRADA, STX1A, STX1B, STXBP5L, SUPT16H, SVOP,
SYDE2, SYMPK, SYNGR4, TAF4B, TANK, TAPBPL, TAX1BP1, TBC1D8B, TBCK, TBPL1, TCEA1, TCERG1, TCF15, TDP1, TDRKH, TEDC1, TEDC2, TES, TGFA, THAP8, THOP1, TIAL1, TKTL1, TLE5, TLX1,
TM9SF3, TMEFF1, TMEM101, TMEM107, TMEM120B, TMEM126B, TMEM167B, TMEM17, TMEM18, TMEM39A, TMEM50B, TMEM52, TMEM53, TMEM59, TMEM87A, TMEM87B, TMEM9B, TMSB15A, TMSB15B, TMTC3, TNFAIP1, TNIP1, TNKS, TNNC2, TOMM70,
TP53RK, TRAIP, TRAK2, TRAPPC2, TRAPPC2B, TRAPPC4, TRAPPC6B, TRAV6, TREX1, TRIM35, TRIM41, TRIM65, TRMU, TRPT1, TSC22D1, TSR1, TSSC4, TSTD2, TTC19, TTC32, TTC9B, TTI2, TUBGCP4, TZMP1, UACA,
UBA52, UBC, UBE2D4, UBE2Z, UGCG, UMAD1, UQCC1, URGCP, URI1, USP2, USP38, USP44, UTP18, UXS1, VASN, VCAN, VIM, VMP1, VPS26C, VPS33B, VPS51, VPS53, WBP11, WDPCP, WDR26,
WDR38, WDR46, WDR62, WDR73, WDR75, WEE1, XIAP, XPO1, YAP1, YTHDF2, ZBTB17, ZBTB35, ZBTB4, ZDHHC1, ZDHHC16, ZDHHC18, ZFP1, ZFP30, ZGPAT, ZHX2, ZMYM6, ZMYND15, ZNF106, ZNF182, ZNF217,
ZNF224, ZNF227, ZNF230, ZNF250, ZNF277, ZNF362, ZNF43, ZNF438, ZNF474, ZNF512, ZNF540, ZNF547, ZNF564, ZNF579, ZNF627, ZNF629, ZNF654, ZNF684, ZNF709, ZNF764, ZNF790, ZSCAN29, ZSWIM2, ZSWIM3, ZSWIM7,
ZYG11B

Transcription factor: ZNF322 (zinc finger protein 322)
